SSPN (Homo sapiens): relations recorded in curated interaction databases

SSPN interacts with DTNA (HPRD) [PMID 10767327]; H1-2 (IntAct/BioGRID) [PMID 30021884]; SGCA (HPRD) [PMID 10767327]; SGCB (HPRD) [PMID 10767327]; SGCD (HPRD) [PMID 10767327]; SGCG (HPRD) [PMID 10767327, 10942431]; SMO (IntAct/BioGRID) [PMID 28298427].
SSPN is in a complex with DAG1 (IntAct) [PMID 14681455, 19899002, 29068540]; DMD (IntAct) [PMID 14681455, 19899002, 29068540]; DTNA (IntAct) [PMID 14681455, 19899002, 29068540]; DTNB (IntAct) [PMID 14681455, 19899002, 29068540]; SGCA (IntAct/CORUM) [PMID 10189375, 14681455, 19899002, 29068540]; SGCB (IntAct/CORUM) [PMID 10189375, 14681455, 19899002, 29068540]; SGCD (IntAct/CORUM) [PMID 10189375, 14681455, 19899002, 29068540]; SGCG (IntAct/CORUM) [PMID 10189375, 14681455, 19899002, 29068540]; SNTA1 (IntAct) [PMID 14681455, 19899002, 29068540]; SNTB1 (IntAct) [PMID 14681455, 19899002, 29068540]; UTRN (IntAct) [PMID 14681455, 19899002, 29068540].